Organism: Homo sapiens
Source: Harmonizome dataset Pathway Commons Protein-Protein Interactions
Set type: interacting protein
Association: protein-protein associations from low-throughput or high-throughput protein-protein interaction data
Measurement: association by data aggregation

Genes (381):
AGK, RARS1, HK1, XPOT, NTPCR, FOXK1, FARSA, HIGD1A, DIS3, SLC7A5, RPS4Y1, SFXN1, CUL3, CDIPT, SLC25A21, COPG2, PI4KA, ACTG1, BSG, PSMC5, PRKDC, ALG1, FAR1, RPL14, ACTA1,
TMEM33, RUVBL1, PYCR1, LAS1L, HYOU1, TIMM13, THOC1, AP3B1, MYO1C, FANCI, WASF2, GCDH, CEPT1, KHSRP, SMAP1, MYO1D, COPE, DDX3X, CCT3, EIF3B, SEC22B, RFC3, RCN2, TARS2, TIMM23,
H2AC19, SLC39A7, MTA2, KDELR2, NAT1, PSMD3, ELOC, DHX29, HADHA, TCP1, LBR, TUBA1B, PYGB, HNRNPF, HNRNPH1, EFTUD2, AP1G2, RPL5, NUCLEOLIN, IPO5, PHB2, MTA1, ATP5MF, RPLP1, PSMC2,
RO60, MAGED1, PPP6C, CNP, WDR5, TRAP1, EIF3H, RPS19, RPS20, RPS15A, IARS1, SNRPF, RACK1, TUBG1, HNRNPR, RPS7, PARP3, RPS3A, SLC16A1, STUB1, MCC, AIFM1, TUBA1C, RAB1B, PTGS2,
COXFA4, MDM2, HSPBP1, VDAC1, PCNA, MGME1, NUP133, DDX6, PSMD6, CCT2, CCT4, RPS3, SLC25A13, PSMD5, RPL23, SEC61B, RPL18, PSMC6, RPL19, GTF3C6, DPM1, SLC25A10, SLC25A12, MSH2, RPL31,
MICOS10, GATAD2A, EEF2, CLPP, IPO7, GANAB, LDHAL6A, TMPO, ACOT8, RPS14, VPS4A, CDK2, RPS27, MCM3, ATP2A2, CYFIP2, PPP6R3, SF3B3, GTF2I, AURKB, NUP107, HAX1, ATP5MK, TUBB4B, UBC,
ELAVL1, TUBB6, TECR, DDB1, COPA, COPB1, MTCH1, POLR2H, STAT1, RPS8, CYFIP1, TIMM50, SSR4, ATP5F1C, MYL1, FAF2, NUP160, SLC1A5, ACTR1B, MAGED2, ASPH, PHB1, NAGK, DHX16, IMPDH2,
PPP2R5C, CHD4, CANX, DPM3, UBE2S, WASF1, SRPRB, HSD17B12, ATP5PO, TOMM22, KPNA2, STAT3, SENP3, SLC25A4, SPTLC1, GLUD1, DARS1, POLD1, SLC25A11, ADRM1, MYL6, NOMO2, HNRNPH3, LETM1, SLC25A22,
TOMM70, FKBP8, STIP1, RPL10A, LRRC47, THOC2, CLN6, SLC25A19, ECPAS, RBBP7, ATP1A1, CKAP5, SCO2, RPL21, RAB7A, PTCD3, PRPF8, RPS23, LDHA, CLPX, GTF3C3, RPL7, CDKN2A, CAD, AKAP8L,
SDF2L1, ERP44, VCP, GCN1, IMMT, CDC42EP1, SDF4, SLC25A1, RPL23A, RHBDD2, GTF3C1, LYPLAL1, MMS19, ACSL5, SLC25A5, HSPA4, CCDC85C, MAT2A, TMED10, TUBB3, RUVBL2, IGKC, SLC2A1, NCLN, EIF3L,
TUBB4A, DHX40, HACD3, EIF3I, PSMD2, LARS1, GCC1, ATP5F1A, PPP2CA, HEATR1, TUBA1A, KPNB1, MARS1, HSPB1, DNAJA4, PRPF6, EEF1G, DNAJB1, CCT6A, KIF2A, IFIH1, TUFM, DDOST, SSR3, YWHAE,
AP2M1, LDHB, USP7, SDHA, CALML5, MLF2, NDUFA8, DDX5, BAG2, RPN2, STAT2, HSPA4L, IQGAP3, IGHA1, NUP205, RPL11, ATXN10, CAMK2G, DIAPH1, CCT5, MAIP1, COX6C, PGRMC1, S100A11, SLC3A2,
PFKP, XPO5, SAMHD1, SLC25A3, MOGS, MBD3, MSH5, EPRS1, MYO1B, TRAFD1, GTF3C5, SMC4, PGM3, HSPH1, RPS11, HELLS, YME1L1, RPL13, IRS4, SLC25A33, OSBPL8, LRRK2, RPL12, PPP2R5E, DNAJA2,
RPL6, LZTR1, NMT1, TIMMDC1, DNAJB11, RPN1, SF3B2, ABCE1, PKM, XPO1, WDR6, RPLP0, TUBB2B, MAD2L1, MICOS13, ACLY, RPL3, H2BC3, NUP93, TP53, OSGEP, ESYT2, TRIM28, SLFN5, SSR1,
CFL1, HNRNPM, SLC25A6, RPS2, SEC61A1, PELO, LAGE3, UBE3C, NDUFB4, RPL29, HUWE1, CYB5R3, RPS5, ALDH8A1, AP1G1, COQ8A, DNAJA1, VIM, STT3A, SMC3, RPS16, POLDIP2, RPL24, PCBP2, PSMD13,
RBM39, FOXK2, AFG3L2, XRCC6, TOR1AIP1, EMD

Gene list: MTHFD2
methylenetetrahydrofolate dehydrogenase (NADP+ dependent) 2, methenyltetrahydrofolate cyclohydrolase. This gene encodes a nuclear-encoded mitochondrial bifunctional enzyme with methylenetetrahydrofolate dehydrogenase and methenyltetrahydrofolate cyclohydrolase activities. The enzyme functions as a homodimer and is unique in its absolute requirement for magnesium and inorganic phosphate. Formation of the enzyme-magnesium complex allows binding of NAD. Alternative splicing results in two different transcripts, one protein-coding and the other not protein-coding. This gene has a pseudogene on chromosome 7. [provided by RefSeq, Mar 2009] (NCBI Entrez Gene Database, 10797)
Link: http://www.ncbi.nlm.nih.gov/gene/10797
